Organism: Homo sapiens
Source: Rat Genome Database disease ontology annotations
Evidence codes: EXP inferred from experiment; IAGP association of genotype and phenotype

Genes annotated directly (35):
- AR (androgen receptor): IAGP from ClinVar PMID:1316540
- AXDND1 (axonemal dynein light chain domain containing 1): IAGP from ClinVar PMID:25741868
- BRCA2 (BRCA2 DNA repair associated): IAGP from ClinVar PMID:10359546
- C14orf39 (chromosome 14 open reading frame 39): IAGP from ClinVar
- DDX3Y (DEAD-box helicase 3 Y-linked): IAGP from ClinVar PMID:25741868
- DMC1 (DNA meiotic recombinase 1): IAGP from ClinVar
- DMRT1 (doublesex and mab-3 related transcription factor 1): IAGP from ClinVar PMID:25741868
- FBN1 (fibrillin 1): IAGP from ClinVar PMID:25741868
- FOXP3 (forkhead box P3): IAGP from ClinVar PMID:24258212
- KCNQ1 (potassium voltage-gated channel subfamily Q member 1): IAGP from ClinVar PMID:10728423
- KLHL10 (kelch like family member 10): IAGP from ClinVar PMID:25741868
- LMNA (lamin A/C): IAGP from ClinVar PMID:12628721
- M1AP (meiosis 1 associated protein): IAGP from ClinVar PMID:25741868
- MCMDC2 (minichromosome maintenance domain containing 2): IAGP from ClinVar PMID:25741868
- MSH4 (mutS homolog 4): IAGP from ClinVar PMID:25741868
- MSH6 (mutS homolog 6): IAGP from ClinVar PMID:15483016
- MYBPC3 (myosin binding protein C3): IAGP from ClinVar PMID:11499718
- NR5A1 (nuclear receptor subfamily 5 group A member 1): IAGP from ClinVar PMID:25741868
- PNLDC1 (PARN like ribonuclease domain containing exonuclease 1): IAGP from ClinVar; IAGP from ClinVar PMID:25741868
- RAD21L1 (RAD21 cohesin complex component like 1): IAGP from ClinVar PMID:25741868
- REC8 (REC8 meiotic cohesin complex component): IAGP from ClinVar PMID:25741868
- RNF212 (ring finger protein 212): IAGP from ClinVar PMID:25741868
- SLC26A8 (solute carrier family 26 member 8): EXP from CTD; IAGP from ClinVar; IAGP from OMIM; 1 more
- SPO11 (SPO11 initiator of meiotic double strand breaks): IAGP from ClinVar PMID:25741868
- SRSF6 (serine and arginine rich splicing factor 6): susceptibility, IAGP PMID:24661730
- STAG3 (STAG3 cohesin complex component): IAGP from ClinVar PMID:25741868
- TDRD12 (tudor domain containing 12): IAGP from ClinVar PMID:25741868
- TERB2 (telomere repeat binding bouquet formation protein 2): IAGP from ClinVar PMID:25741868
- TEX11 (testis expressed 11): IAGP from ClinVar PMID:25970010
- TEX14 (testis expressed 14, intercellular bridge forming factor): IAGP from ClinVar PMID:25741868
- TEX15 (testis expressed 15, meiosis and synapsis associated): IAGP from ClinVar PMID:25741868
- TNNI3 (troponin I3, cardiac type): IAGP from ClinVar PMID:11815426
- TRIM71 (tripartite motif containing 71): IAGP from ClinVar PMID:25741868
- ZMYND15 (zinc finger MYND-type containing 15): IAGP from ClinVar PMID:25741868
- ZSWIM7 (zinc finger SWIM-type containing 7): IAGP from ClinVar

Disease: spermatogenic failure 3
A spermatogenic failure that is characterized by autosomal dominant inheritance of nonobstructive asthenozoospermia that has material basis in heterozygous mutation in the SLC26A8 gene on chromosome 6p21.
Identifier: DOID:0070168
Synonyms: non-obstructive azoospermia; nonobstructive azoospermia; SPGF3
Parent terms: is a autosomal dominant disease; is a spermatogenic failure; is a azoospermia
